Organism: Homo sapiens
Source: ChEA3 tissue library, fibroblast
Content: genes co-expressed with the factor in samples of this tissue

Co-expressed genes (300):
INTU, KCNB1, PCDHA4, KLRD1, ZNF562, NOPCHAP1, ACOT11, FSIP2, CCDC122, CCDC125, FRK, EYS, MYLK3, RP11-153M7.3, TMEM212, ADAMTSL3, ODF2L, ATP9B, TMEM182, TIGD1, ASB3, CFAP69, LRIG2, MBD5, FAM221A,
OPHN1, EPB41L4A, ATP10B, FAM228B, WDPCP, SFT2D2, CYSLTR1, TMEM45A, KIAA1328, RP11-307A17.2, RPS6KA5, KPNA5, BLOC1S6, MIPOL1, FAM241A, SULT1B1, KYNU, HTN1, FTO, ORC4, TBC1D8B, CFAP54, IKZF3, MORC4, L2HGDH,
PGM5P2, PARP15, NIBAN3, AP000769.1, BAZ2B, CFLAR, CLN5, NAIP, ADAM32, UNC80, GNRHR2, REL, SCAND2P, SLFN12L, C4BPB, REXO1L1P, ASTN2, ZNF471, HERC2P8, MPV17L, ZNF766, HERC2P5, EFHC1, NEDD4, AGO3,
HELB, C15orf40, SMAD2, AL023806.1, CHD2, ZNF519, ZC3H11D, C4orf36, HLA-DQA1, ZNF506, METTL2B, HERC2P9, CA5A, EPC1, RPAP2, SERPINA10, GYG2P1, HLA-L, PDE6A, CYB5R4, XKR9, ZNF793, ETF1P2, B4GALNT2, CCDC30,
NPHP3, ZNF674, ZBTB37, LRRC57, ZNF670-ZNF695, ANKRD12, ZNF587, SPACA6, SPN, STMND1, HINFP, CYP3A5, GPATCH2L, SCAI, MAB21L3, AC004813.1, WHAMMP3, VMP1, TSLIG3C, SACK1F, GADL1, ZSCAN30, SLC27A5, ZNF445, RP11-586D19.1,
FAM227A, CNKSR3, MYO1F, C2orf81, METTL21A, GLIPR1L2, ZNF264, LINC02210, INPP5B, ERVW-1, SPATA6L, C12orf76, ATP6V0A2, TCAF2, MTRFR, SRGAP1, ANKRD36BP2, PLEKHD1, ZNF765, KIR3DX1, GOSR1, ZNF665, ZNF891, ZNF621, TBC1D32,
ASPA, TPH2, CCDC144A, N4BP2L2, RP11-169L17.3, ZNF8, GSG1, PRRG4, ZNF383, POU2AF1, ZNF814, ADGRG2, MED17, MCF2L2, WTIP, ZNF713, BMS1P1, RPP14, RP5-1000K24.2, ZNF844, GALR1, RP11-10O17.1, XPNPEP3, HAMP, OR7E94P,
AC073333.1, TCF4, CATSPERB, RP11-536C10.3, INO80C, AKR1B15, RNF115, DNAJC24, RP11-437B10.1, STK33, SH2D3A, ZNF556, ACACB, MTO1, CRYBB2P1, STARD8, TCF23, HERC4, SLC60A2, TSSC2, MYORG, HAPSTR1, TRIM52, ALG11, ARHGAP15,
LRCH3, RP11-9J18.1, CEACAM22P, ZNF292, PPIP5K2, RP11-44D5.1, SHPRH, MDM4, TMC2, YAF2, SCART1, TYW5, IGSF6, CTB-134H23.3, SZT2, CAPS, IYD, AC009060.1, ZBTB25, FRRS1L, RP11-454F8.2, RRN3P1, NCMAP, ZNF169, SENP7,
CTCFL, LDHAL6CP, CENPC, AK7, PCNX4, WHAMMP2, AC017081.1, AC017081.3, GUSBP2, COL28A1, AL590235.1, ANKLE1, XRCC2, CEP95, MEFV, MORN3, KLB, RC3H1, DNM1P51, ZBTB8A, RP11-644F5.10, DST, WDFY2, OPRM1, NLRP12,
LRMDA, FAM47E, MAPKAPK5, HYCC2, NKTR, CFAP221, VPS13B, KANSL1, ZKSCAN3, GPR82, AC008072.1, FAM204CP, ZNF675, RASGRP3, EPPIN, GNRH1, CACNB4, AL136097.1, GK5, ARID1B, TSC22D2, STAP2, MGAT4C, SEC14L6, RDH16,
LY9, RAD51D, HTRA4, ZNF141, CCDC144BP, CFAP92, ABHD18, MRPS17P1, DPY19L2P2, ABRAXAS1, PLEKHA5, LINC03042, NRDE2, TRAPPC3L, ACAP1, ZNF451, TERB1, COX18, ABI2, OPRD1, NEK10, SMG1P1, PKD1L2, ZFP14, DNAAF1

Transcription factor: ZNF280D (zinc finger protein 280D)
